Gene group: Annexins (ANXA)
Species: Homo sapiens
Database: HGNC gene groups
Description: Annexin is a common name for a group of cellular proteins. They are mostly found in eukaryotic organisms (animal, plant and fungi).  In humans, the annexins are found inside the cell. However some annexins (Annexin A1, Annexin A2, and Annexin A5) have also been found outside the cellular environment, for example, in blood. How the annexins are transported out of the cell into the blood is a mystery because they lack a signal peptide necessary for proteins to be transported out of the cell.   Annexin is also known as lipocortin. Lipocortins suppress phospholipase A2. Increased expression of the gene coding for annexin-1 is one of the mechanisms by which glucocorticoids (such as cortisol ) inhibit inflammation.
Identifier: HGNC group 404

Members (13):
ANXA11, ANXA6, ANXA8, ANXA9, ANXA3, ANXA13, ANXA10, ANXA8L1, ANXA7, ANXA4, ANXA1, ANXA5, ANXA2
